# positive regulation of tyrosine phosphorylation of STAT protein

Organism: Homo sapiens
Source: miEAA, miRPathDB GO Biological process mature

microRNAs (4):
hsa-miR-125a-5p, hsa-miR-125b-5p, hsa-miR-223-3p, hsa-miR-451a
